Organism: Caenorhabditis elegans
Source: Alliance of Genome Resources disease annotations
Evidence codes: ISO sequence orthology

Associated genes (1):
- mrpr-1 (ncRNA): implicated, ISO PMID:24844773

Disease: cartilage-hair hypoplasia
An ectodermal dysplasia characterized by short-limbed short stature and fine, sparse hair that has material basis in homozygous or compound heterozygous mutation in the RMRP gene on chromosome 9p13.3.
Identifier: DOID:14773
Synonyms: cartilage hair syndrome; CHH; McKusick metaphyseal chondrodysplasia syndrome; metaphyseal chondrodysplasia, McKusick type; metaphyseal chondrodysplasia, recessive type
Parent terms: is a autosomal recessive disease; is a Hirschsprung's disease; is a ectodermal dysplasia; is a osteochondrodysplasia; is a primary immunodeficiency disease
